GO term: RNA-DNA hybrid ribonuclease activity
Species: Arabidopsis thaliana
Database: Gene Ontology annotations
Description: Catalysis of the endonucleolytic cleavage of RNA in RNA-DNA hybrids to 5'-phosphomonoesters.
Identifier: GO:0004523
Synonyms: calf thymus ribonuclease H activity; ribonuclease H activity; RNase H activity
Parent terms: is a RNA endonuclease activity producing 5'-phosphomonoesters, hydrolytic mechanism
Aspect: molecular function
Evidence codes: IBA biological aspect of ancestor; IDA direct assay; IEA electronic annotation

Genes annotated directly (4):
- AT1G24090 (RNase H family protein): enables, IDA PMID:28939594; IEA; IBA
- AT5G51080 (RNase H family protein): enables, IDA PMID:28939594; IEA
- AT2G25100 (Polynucleotidyl transferase, ribonuclease H-like superfamily protein): enables, IEA; IBA
- AT3G01410 (Polynucleotidyl transferase, ribonuclease H-like superfamily protein): enables, IDA PMID:28939594; IEA; IBA

Genes annotated directly: enables, IEA (58):
- AT1G47497 (Polynucleotidyl transferase, ribonuclease H-like superfamily protein)
- AT5G37560 (RING/U-box superfamily protein)
- AT3G43837 (reverse transcriptase-like protein)
- AT2G06845 (Beta-galactosidase related protein)
- AT5G33330 (Polynucleotidyl transferase, ribonuclease H-like superfamily protein)
- AT3G45500 (uncharacterized protein)
- AT2G21420 (IBR domain containing protein)
- AT3G25270 (Ribonuclease H-like superfamily protein)
- AT5G61090 (Polynucleotidyl transferase, ribonuclease H-like superfamily protein)
- AT5G44470 (ribonuclease H superfamily polynucleotidyl transferase)
- AT5G43755 (non-LTR retrolelement reverse transcriptase-like protein)
- AT3G45570 (RING/U-box protein with C6HC-type zinc finger domain-containing protein)
- AT2G04420 (Polynucleotidyl transferase, ribonuclease H-like superfamily protein)
- AT2G16520 (RING/U-box protein with C6HC-type zinc finger protein)
- AT2G25370 (RING/U-box superfamily protein)
- AT4G19670 (RING/U-box superfamily protein)
- AT4G09775 (non-LTR retroelement reverse transcriptase)
- AT2G34320 (Polynucleotidyl transferase, ribonuclease H-like superfamily protein)
- AT1G27870 (Polynucleotidyl transferase, ribonuclease H-like superfamily protein)
- AT2G19610 (RING/U-box superfamily protein)
- AT5G26617 (reverse transcriptase-like protein)
- AT2G13980 (Polynucleotidyl transferase, ribonuclease H-like superfamily protein)
- AT2G25360 (RING/U-box superfamily protein)
- AT1G66045 (reverse transcriptase-like protein)
- AT4G09490 (Polynucleotidyl transferase, ribonuclease H-like superfamily protein)
- AT2G11205 (reverse transcriptase-like protein)
- AT5G07640 (RING/U-box superfamily protein)
- AT5G65005 (Polynucleotidyl transferase, ribonuclease H-like superfamily protein)
- AT3G43750 (RING/U-box protein with C6HC-type zinc finger domain-containing protein)
- AT5G52115 (ribonuclease H superfamily polynucleotidyl transferase)
- AT2G26135 (RING/U-box protein with C6HC-type zinc finger)
- AT3G45460 (IBR domain containing protein)
- AT3G45580 (RING/U-box protein with C6HC-type zinc finger)
- AT3G23320 (Polynucleotidyl transferase, ribonuclease H-like superfamily protein)
- AT2G26130 (RING/U-box protein with C6HC-type zinc finger)
- AT2G02650 (Ribonuclease H-like superfamily protein)
- AT3G45490 (reverse transcriptase-like protein)
- AT3G32130 (non-LTR retroelement reverse transcriptase)
- AT4G03292 (Polynucleotidyl transferase, ribonuclease H-like superfamily protein)
- AT5G19270 (reverse transcriptase-like protein)
- AT5G42965 (Polynucleotidyl transferase, ribonuclease H-like superfamily protein)
- AT3G45560 (zinc finger (C3HC4-type RING finger) family protein)
- AT5G42905 (Polynucleotidyl transferase, ribonuclease H-like superfamily protein)
- AT1G04625 (Polynucleotidyl transferase, ribonuclease H-like superfamily protein)
- AT1G52990 (thioredoxin family protein)
- AT1G27220 (paired amphipathic helix repeat-containing protein)
- AT1G50160 (ribonuclease H superfamily polynucleotidyl transferase)
- AT1G10000 (Ribonuclease H-like superfamily protein)
- AT4G03040 (uncharacterized protein)
- AT3G45480 (RING/U-box protein with C6HC-type zinc finger)
- AT2G33160 (glycoside hydrolase family 28 protein / polygalacturonase (pectinase) family protein)
- AT4G29090 (Ribonuclease H-like superfamily protein)
- AT1G77815 (ribonuclease H superfamily polynucleotidyl transferase)
- AT5G60250 (zinc finger (C3HC4-type RING finger) family protein)
- AT1G65750 (pseudo)
- AT2G46460 (Polynucleotidyl transferase, ribonuclease H-like superfamily protein)
- AT3G09510 (Ribonuclease H-like superfamily protein)
- AT5G38920 (Polynucleotidyl transferase, ribonuclease H-like superfamily protein)
